# Carpenter syndrome

Organism: Mus musculus
Source: Rat Genome Database disease ontology annotations
Evidence codes: IAGP association of genotype and phenotype; ISO sequence orthology

An acrocephalosyndactylia characterized by craniosynostosis, acrocephaly, obesity, syndactyly and polydactyly.

Genes annotated directly (2):
- Megf8 (multiple EGF-like-domains 8): IAGP from MouseDO; ISO from CTD; ISO from ClinVar
- Rab23 (RAB23, member RAS oncogene family): ISO from CTD; ISO from ClinVar PMID:16199547

Further genes annotated to more specific terms (1):
- Bag2 (BCL2-associated athanogene 2)

Identifier: DOID:0060234
Synonyms: ACPS 2; ACPS II; acrocephalopolysyndactyly type 2; acrocephalopolysyndactyly type II
Parent terms: is a acrocephalosyndactylia; is a syndrome
Child terms with annotated genes: Carpenter syndrome 1 (2); Carpenter syndrome 2 (1)
